Organism: Homo sapiens
Source: Harmonizome dataset HPO Gene-Disease Associations
Set type: phenotype
Association: gene-phenotype associations by mapping disease genes to disease phenotypes
Measurement: association by data aggregation

Genes (705):
MALT1, STAT4, MT-TS1, FANCE, SLC25A13, PROM1, DYRK1A, MLX, CREBBP, GK, HSD17B4, NDUFA2, COL6A1, TYMP, SLC39A4, BBS10, NEB, KANSL1, BRCA2, GCDH, L1CAM, SKIC2, FANCG, COL1A2, NDUFAF6,
MAFB, GTF2I, KRT10, BBS1, OFD1, GRIA3, CANT1, RPGR, AARS2, SBDS, MT-CO3, ACTA1, MKS1, KMT2D, USH2A, PRKACA, HDAC8, LEP, NDN, TMCO1, TULP1, SPATA7, SMPD1, COL12A1, ACTB,
FANCF, DHDDS, FGFR3, MAGEL2, SH2B1, PLA2G6, B3GALT6, KIF7, NEK2, ADAT3, FAM161A, SEMA4A, FGF17, CERKL, BBS5, HADHA, RAI1, STT3B, JAGN1, ADNP, NDUFAF3, THPO, RFX5, GBE1, ST3GAL5,
BBS2, KMT2A, SOX10, MC4R, PTF1A, MVK, F5, CCDC8, ADK, SLC25A15, BIRC3, SNRNP200, PRKAR1A, XYLT1, NDUFS6, NDUFS8, TRPV4, NDUFAF5, SNCA, NDUFS7, IL17RD, LBR, ORC1, HRAS, PRPF6,
CD96, AVP, HPD, FLRT3, MPV17, NDUFV1, AK2, LAMC2, ZFP57, BANF1, HADHB, UBE3A, IRF8, BRCA1, CYP24A1, PDSS1, DUSP6, STING1, BBS4, NDP, CDKL5, COX15, ZNF335, JAK3, PCCA,
KCNJ1, GNAS-AS1, TJP2, EPCAM, KRAS, SURF1, IMPDH1, FANCC, DCTN1, MT-CO2, CHD7, BBS7, WT1, ASS1, SDCCAG8, FANCD2, ERCC3, SPG11, PIK3R1, PRPF8, LZTFL1, PTS, COX20, CLIP2, FOXG1,
KRT1, ASNS, SKIC3, SMC3, NPHP1, WDPCP, RBP3, AKT1, SLC25A4, FTO, RAPSN, ANOS1, ZDHHC15, KCNAB2, ERCC2, LIMK1, PDE11A, SAG, ABCA4, NEUROG3, EMG1, RIN2, GTF2H5, FOXP1, PYCR1,
VIPAS39, TBX3, NFIX, SMC1A, FLII, CRB1, SCNN1G, HSPG2, TAFAZZIN, CYP2R1, TGFBR2, ATP8B1, SCNN1A, MTRFR, CA12, MOG, RIT1, BMP1, FGD1, CPAP, GDNF, CASP8, IFT27, TACO1, VPS33B,
PNPO, RAB23, NDUFAF2, GATA4, CCND1, CD79A, POC1A, ORC6, MTR, PLP1, GABRD, RRM2B, ZMPSTE24, B4GALT7, GHR, BMPR1A, SLC7A7, MT-TW, HLA-DQB1, PNP, MECP2, MSH6, SLC17A5, HLA-B, SFTPC,
MLH3, BRAF, CDC6, MKKS, HOXD13, DSP, PRNP, AMACR, FGF8, HMBS, PRPF4, ACO2, IDH3B, LRP5, GNPTAB, SLC26A3, COL6A2, PTPN22, NIPBL, DYNC2I1, ZBTB20, MYH3, PALB2, UMPS, PSMB8,
AP1S2, MGAT2, RFXANK, ASAH1, CEP290, RBM10, COG6, ETHE1, LRAT, NNT, FANCA, SLC22A5, RET, ADA, SLC5A1, VPS13B, IL2RG, PEX7, HLCS, DHCR7, ATPAF2, VSX1, SLC52A2, VPS45, MRPL3,
GUCA1B, MEGF10, PDE8B, BSND, MTRR, CEP152, AVPR2, ATRIP, ASL, B3GLCT, NDUFA10, RPE65, FANCI, MEFV, ROM1, HSD11B1, IL12B, RAD21, BEST1, COL7A1, ERCC4, NDUFA1, CNGA1, SARS2, NR0B2,
SERAC1, CA4, DOK7, MT-ND5, INS, GLYCTK, CIITA, ZAP70, MPST, PMS2, BCAP31, PCSK1, PTEN, CYP27B1, RP2, CFTR, PPARG, IGHMBP2, POMC, PCARE, NOTCH2, SOX3, EYS, LIPA, IMPG2,
MED12, RLBP1, SOX9, NRTN, LEPR, GATA6, SLC6A8, MEGF8, EPG5, SCNN1B, SNAP29, UBE3B, NTRK2, UBR1, GATA2, AHDC1, BBIP1, IL10, NRL, NME1, SDHA, GATM, SLX4, MTFMT, MCCC1,
PEX13, PEX1, HS6ST1, GALC, NOD2, GJB4, MLH1, AMER1, FOXRED1, IGF1, BCS1L, PDE6B, FAH, TRIM32, BRIP1, SAR1B, ACADS, RP1, PDX1, NSDHL, EDNRB, CPS1, RGR, MT-TS2, ATR,
COL1A1, BBS12, AKR1D1, MMAB, ZNF592, HCRT, CLRN1, TMEM216, ERCC1, BAAT, TUB, ARL6, BTK, PRPF31, MC2R, MAN1B1, LMNA, MMACHC, PRF1, ARL2BP, TBX1, SIM1, RFC2, MSH2, NDUFA11,
NDUFA9, MCEE, MMUT, UBE2A, NSUN2, ALAD, PHF6, PAX6, SUCLG1, MPI, CUL7, DNM2, ALMS1, ARMC5, SLC34A3, DPYD, NR3C2, TPM3, RP9, SEMA3A, COX6B1, PTPN11, MT-CO1, PRPH2, SLC46A1,
FANCB, TMEM165, MPL, CLCNKB, NBN, NFU1, LRRFIP2, ALPL, TACR3, LAMB3, RBCK1, LMBRD1, WDR11, GTF2IRD1, CNTN1, PTPN3, GALT, MMAA, APOE, IL21, C4A, HSD11B2, DNM1L, MTO1, SPRY4,
GCK, CRX, TBL2, TSHR, TRAC, HDAC4, RAB33B, COG4, BBS9, MT-TL1, PROK2, LPIN2, RPS6KA3, ABCD3, FIG4, OCRL, TCN2, STX16, P2RY11, JPH3, VDR, CFAP418, ERCC6, FBXL4, PRSS1,
ALDOB, SLC52A3, PIGT, AQP2, IKBKB, TMEM70, BAZ1B, CDHR1, RHO, BCL6, PET100, ACSF3, MAK, LRPPRC, RBBP8, RARS2, MT-ND1, VPS13A, NDUFB3, ATP6V0A4, SUCLA2, SFTPB, ABCA3, DYRK1B, SMAD4,
DPM1, TGFB3, SLC7A14, JAG1, PRTN3, RAB3GAP1, ELAC2, BLK, HLA-DPB1, ABCB11, FMR1, SNRPN, SOX2, NUBPL, CD3D, TRAPPC9, FEZF1, CLDN16, JAK2, GJB3, TCIRG1, HSD3B7, NUP62, RHBDF2, TGFB1,
SMARCA2, EDN3, FLNA, PCCB, MT-TQ, BMP4, CAVIN1, PMS1, AKT2, HCFC1, CNGB1, CASR, DGUOK, PDE4D, CBS, COX10, DYNC2I2, CTSH, H19, NDUFB9, DNA2, FGFR1, TRIM37, ATP6V0A2, SKI,
RDH12, PIGA, LYRM4, HESX1, ATM, PDE6G, NDUFAF4, DDOST, IFT172, INSR, CYP19A1, CTLA4, AUH, HLA-DRB1, ORAI1, PEX5, ORC4, NDUFAF1, SLC9A6, STT3A, AGPS, SHANK3, IGF1R, TET2, OTC,
MED17, KISS1R, IL12RB2, NAGS, SNX10, NDUFS4, ZNF365, IGHM, MT-ND4, POU6F2, PCNT, PRCD, FANCM, RAG1, ABCC8, PEX12, DOLK, ALDH18A1, COL6A3, DNMT3B, KCNJ11, STAMBP, MT-TF, MT-TH, FSCN2,
LTC4S, SLC12A1, SPINK5, RNU4ATAC, SETBP1, NDUFS1, GNPAT, CYP7B1, CASK, PTDSS1, POR, GNAS, CLCNKA, POLG, PRDM16, PDHA1, DIS3L2, CTNS, NEXMIF, PIGL, NPHS1, KIZ, PDE6A, FH, AIP,
ELN, AHCY, EWSR1, LCK, G6PC3, TNFSF4, ZNF513, GALE, CDT1, TMPRSS15, COA5, TOPORS, NDUFS2, MT-ND6, EARS2, EPHX1, SELENON, NDUFV2, DHCR24, NTNG1, NSMF, FAM111A, COX4I2, TLR4, COG1,
KLHL7, ALG3, GBA1, IL21R, CD3G, SLC10A2, MRPS16, CYP11B2, YARS2, DCLRE1C, OTX2, LAMA3, FASTKD2, NDUFS3, SIL1, PIK3CA, PRPF3, BDNF, GPIHBP1, NR0B1, EBP, CEP164, NDUFA12, AIMP1, RFXAP,
LRBA, SLC2A2, MERTK, ASXL1, ABCC9, THRB, SLC4A1, EHMT1, BCL2, POLG2, RAG2, KDM6A, TTC8, PROKR2, IL23R, FANCL, RPS19, RAD51C, ARFGEF2, BUB1B, CUL4B, PMM2, COX14, NR2E3, H6PD,
CEP57, OCLN, ECE1, NSD1, INPP5E

Gene list: abnormality of body weight
An abnormal increase or decrease of weight or an abnormal distribution of mass in the body. (Human Phenotype Ontology, HP_0004323)
Link: http://compbio.charite.de/hpoweb/showterm?id=HP:0004323
